cardiac muscle cell-cardiac muscle cell adhesion
Homo sapiens, Gene Ontology annotations

The attachment of one cardiomyocyte to another cardiomyocyte via adhesion molecules.

Identifier: GO:0086042
Synonyms: cardiomyocyte-cardiomyocyte adhesion
Parent terms: is a homotypic cell-cell adhesion
Child terms with annotated genes: AV node cell-bundle of His cell adhesion involved in cell communication (1); bundle of His cell-Purkinje myocyte adhesion involved in cell communication (6)
Aspect: biological process
Evidence codes: IMP mutant phenotype

Genes annotated directly (1):
- DSC2 (desmocollin 2): involved in, IMP PMID:21062920

Further genes annotated to more specific terms (6):
CXADR, DSP, JUP, DSG2, PKP2, CTNNA3
